microRNA set: BEX2
Species: Homo sapiens
Database: miEAA, miRTarBase mature

microRNAs (2):
- hsa-miR-204-5p
- hsa-miR-335-5p
